Organism: Caenorhabditis elegans
Source: WormEnrichr library InterPro Domains 2019
Set type: genes whose proteins contain a domain or belong to a family

Genes (17):
- bbs-4 (BBSome complex member bbs-4)
- bbs-8 (Tetratricopeptide repeat protein 8)
- ctr-9 (RNA polymerase-associated protein CTR9)
- dyf-1 (Tetratricopeptide repeat protein 30 homolog)
- dyf-13 (Intraflagellar transport protein 56 homolog)
- emb-27 (Cell division cycle protein 16 homolog)
- fic-1 (Protein adenylyltransferase fic-1)
- ift-139 (Tetratricopeptide repeat protein 21 homolog)
- klc-2 (Kinesin light chain)
- mat-1 (Cell division cycle protein 27 homolog)
- mat-3 (Cell division cycle protein 23 homolog)
- ogt-1 (UDP-N-acetylglucosamine--peptide N-acetylglucosaminyltransferase;protein O-GlcNAc transferase)
- pph-5 (Serine/threonine specific protein phosphatases domain-containing protein;Serine/threonine-protein phosphatase 5)
- rpy-1 (43 kDa receptor-associated protein of the synapse homolog)
- sti-1 (Stress-induced-phosphoprotein 1)
- trd-1 (Tetratricopeptide repeat-containing protein trd-1)
- ttc-36 (Tetratricopeptide repeat protein 36)

Set: Tetratricopeptide repeat-containing domain
